Organism: Homo sapiens
Source: Enrichr library DepMap WG CRISPR Screens Broad CellLines 2019
Set type: genes whose CRISPR knockout reduces the fitness of a cancer cell line
Resource: https://depmap.org/

Genes (420):
ABHD17A ACD ACSL3 ACTG1 ADAT3 ADNP ADSS2 AJUBA AKIRIN1 ALDH18A1 ALG6 ALG8 AMD1 ANKRD11 ANKRD17 ANP32A APC ARID2 ARID4B ARMC5 ARPP19 ASF1B ASH1L ATP1B3 ATP5MC2
ATXN7L3B B3GNT4 BCAN BCCIP BDH2 BET1 BOLA2 BRD8 BRD9 BRIP1 BRMS1 BRPF1 C12orf56 C17orf58 C1orf74 CABP4 CAMKK2 CAMLG CAPS CARM1 CCDC12 CCDC71L CCDC78 CCNC CCND2
CCP110 CD2BP2 CDCA3 CDIN1 CDK8 CDS2 CENPL CENPP CEP135 CEP55 CEP68 CEP97 CEPT1 CERCAM CHRNG CIT CLK2 CNTNAP1 COG6 COG7 COIL COP1 COPS9 COX10 CRAMP1
CREB1 CSH2 CSNK2A3 CTC1 CTU1 CUL7 CYFIP1 CYP26A1 CYP27B1 DCAF6 DCPS DDI2 DDN DDX39B DERL2 DET1 DGCR6L DGKE DLST DNAJA1 DNAJC2 DNMT1 DOCK6 DPF2 DSCC1
DUSP10 DUSP12 E2F3 EAF1 EAPP ECT2L EDIL3 EED EGLN2 EIF3J EIF3K ELOF1 ELP4 EMC2 ENSA EPS8L3 ERCC4 ERICH5 ESPN ETNPPL FAAP20 FABP5 FBP1 FCGR1BP FDX1
FEM1A FIS1 FOXG1 FOXM1 FSAF1 GATC GCSH GDF1 GET4 GLRX3 GNG13 GON4L GPI GPR108 GPR161 GRIA1 GSTP1 GTF2F1 GTF2I H2BC21 H2BC3 H3C1 H4C15 HDGF HES7
HEXIM1 HLX HMGA2 HNRNPA1 HNRNPA1L2 HNRNPH3 HSD11B2 HSP90AB1 HYI IER3IP1 IFNLR1 IL24 IMPDH1 IQCF1 IRF9 KCTD10 KDM1A KDM4A KDSR KEAP1 KHDC4 KIF18B KLF16 KMT5A KNTC1
KRTAP10-1 KRTAP13-1 KRTAP4-7 KRTAP5-9 KRTDAP LCE1E LCMT1 LCN10 LDB1 LENG1 LHX8 LIAS LIN54 LINC02875 LLPH LSM10 LTBP3 MAPRE1 MATR3 MBNL1 MCRS1 MDP1 MED15 MED16 MED25
MED27 METTL23 MEX3A MGAT1 MIB1 MINDY2 MOK MPZL1 MRPL22 MRPL23 MRPS18C MRPS30 MT1H MXRA7 MYL4 NAA40 NAALADL1 NBPF15 NDUFS3 NEMF NEUROG1 NF2 NFATC2IP NFIB NFIC
NMNAT1 NPIPA5 NPIPB5 NRBF2 NSFL1C NSMCE4A NUDT16L1 NUFIP1 NUP37 NUP42 NUP50 NXT1 OBSL1 ODF1 OGA OR2T11 OR4C16 OR4M2 OR51F1 OR8I2 OSCP1 OTX2 P3H4 P4HTM PA2G4
PABIR1 PALB2 PALM PATZ1 PCNX3 PDCD6IP PEF1 PFDN4 PGM5 PHOX2A PLEKHM1 PNRC2 POLE3 POLH POLR1G POU2F1 PPHLN1 PPP4R3A PRAMEF17 PRAMEF5 PRP4K PRPF39 PSMF1 PTCD1 PTMA
PTTG1 QRICH1 RAB23 RAB4A RAB5IF RAD1 RAD51B RANBP3 RASL10A RBIS RBM12 RBM15 RBM5 RBX1 RCOR2 REX1BD REXO2 RFWD3 RIDA RIF1 RNASEH2A RNASEH2B RNF26 RNH1 RPL13A
RPL35A RPP25L RPRD2 RSAD1 RTKN S100A5 SBK1 SCRT1 SDHAF1 SEPHS1 SETD1B SETD5 SFR1 SH3BGRL3 SH3PXD2A SHE SIVA1 SKAP1 SLBP SLC16A1 SLC25A28 SLC2A1 SLC30A9 SLC35B2 SLC35E2A
SLC39A10 SLC3A2 SLX4 SLX9 SMARCA4 SMARCC1 SMARCD1 SMTN SNRPA SPDYE2 SPTAN1 SPTSSA SRD5A3 SREBF2 SREK1 SRRD SSB ST13 SUCO SUDS3 SUPT20H SUZ12 SYNCRIP SZT2 TADA1
TADA2B TAF3 TAF5L TAF6L TAOK1 TAPT1 TBC1D29P TBL1XR1 TBR1 TEFM TEPSIN TEX14 TFAP2D TGFBR1 TIPRL TK1 TLCD1 TMCO6 TMEM161B TMEM167A TMEM223 TMEM235 TMEM69 TMEM97 TNS2
TOX4 TPM2 TRAPPC2L TRIM48 TRIM49C TRIR TRMT61A TROAP TSC22D2 TUBD1 TWF1 UBA6 UBAP2L UBB UBE2Q1 UBE4B UGP2 UMPS UQCC2 USP14 VPS37C VPS54 VPS72 WDTC1 WRN
XPOT YIPF2 YPEL1 YPEL3 ZBTB18 ZBTB39 ZEB1 ZFAND5 ZGRF1 ZNF100 ZNF24 ZNF335 ZNF511 ZNF593 ZNF622 ZNF680 ZNF695 ZNHIT1 ZPBP2 ZSWIM7

Gene set: D283 Med
